GO term: cardiogenic plate morphogenesis
Species: Homo sapiens
Database: Gene Ontology annotations
Description: The process in which the anatomical structures of the cardiogenic plate are generated and organized. The cardiogenic plate is the first recognizable structure derived from the heart field.
Identifier: GO:0003142
Synonyms: cardiac crescent morphogenesis
Parent terms: is a anatomical structure morphogenesis; part of heart morphogenesis
Aspect: biological process
Evidence codes: IEA electronic annotation; ISS sequence or structural similarity

Genes annotated directly (1):
- SOX17 (SRY-box transcription factor 17): involved in, ISS; IEA
